labellar taste bristle sensory neuron
Drosophila melanogaster, FlyBase phenotype annotations (phenotypic class, or the anatomical structure affected)

Sensory neuron that innervates a labellar taste bristle. Each bristle contains 2-4 chemosensory neurons and one mechanosensory neuron (Shanbhag et al., 2001).

Identifier: FBbt:00048029
Parent terms: is a adult labial sensory neuron; is a bristle sensory neuron
Child terms with annotated genes: labellar taste bristle mechanosensory neuron (1)

Genes whose perturbation gives this phenotype (1):
- Ir7a (Ionotropic receptor 7a): Ir7a<1> PMID:30726729

Further genes annotated to more specific terms (1):
nompC
